fat-soluble vitamin biosynthetic process
Homo sapiens, Harmonizome dataset GO Biological Process Annotations

The chemical reactions and pathways resulting in the formation of any of a diverse group of vitamins that are soluble in organic solvents and relatively insoluble in water. (Gene Ontology, GO_0042362)

Link: http://amigo.geneontology.org/amigo/term/GO:0042362
Set type: biological process
Association: gene-biological process associations from curated gene annotations
Measurement: association by literature curation

Genes (9):
CYP4F12, PLTP, CYP27A1, CYP3A4, CYP27B1, UBIAD1, CYP4F2, CYP2R1, BCO1
